dilated cardiomyopathy 1T
Homo sapiens, Rat Genome Database disease ontology annotations

A dilated cardiomyopathy that has material basis in mutation in the TMPO gene on chromosome 12q22.

Identifier: DOID:0110452
Synonyms: CMD1T
Parent terms: is a monogenic disease; is a dilated cardiomyopathy
Evidence codes: IAGP association of genotype and phenotype

Genes annotated directly (1):
- TMPO (thymopoietin): IAGP from ClinVar; IAGP from ClinVar PMID:16247757
